# NCOA2 (nuclear receptor coactivator 2)

Organism: Homo sapiens
Source: ChEA3 tissue library, ovary
Content: genes co-expressed with the factor in samples of this tissue

Co-expressed genes (300):
KRAS, TRAM1, TAF2, SMARCA5, EIF4HP1, HPRT1P2, SPPL2A, STAU2, MAML3, TRIB1, RP11-958J22.2, AC114755.4, RP11-313E4.1, EIF5P1, CTC-512J14.7, RP11-329A14.2, AC104076.2, HS3ST6, ADGRG2, SUMO1P3, RP11-481K9.4, RNF150, AC104651.2, SLC44A2, UBE2NL,
PEX2, RP11-253I19.4, EIF2AK2, ZNF260, LRATD1, RP3-406A7.1, POTEKP, USP38, RP4-654C18.1, EEF1A1P7, TPM4, AL513122.2, CST5, NSMCE2, ATP5PBP7, WASHC5, RP11-104D3.2, RP11-429H5.1, RPLP0P11, RP11-30K9.7, NUTF2P7, RP11-458F8.3, ATP5F1BP1, AC068137.13, RP11-109P14.8,
MEMO1P3, HIP1, HNRNPH1P3, RNF19BPY, RP11-388B24.4, RP11-215P8.1, HOMER2, AP4E1, AF131215.1, EEF1A1P5, RAB8A, RP11-361A23.3, RHEBP2, RPL17P51, RPSAP31, KLF5, COX6CP10, NEO1, SOS1, RP11-716A19.3, EMX2, ZNF607, SPINT2, RPL7P5, MRPL50P2,
RPS4XP21, KMT5B, ETFRF1, VDAC2P2, FXYD6P1, ESRP1, RP11-1036E20.7, KRASP1, RCN2, LRATD2, BICD1, USP54, ASXL2, GTF2I, UBE2D3P2, NSD1, CFAP77, CTB-85P21.1, RP11-759L5.2, ZNF704, RAP1BP1, DDX3Y, ENSAP1, ZBTB10, ZNF33A,
KMT2C, IRAG2, PARP14, KDM3B, RPS15AP25, PATJ, DSCC1, ZFP36L1, SECISBP2L, ELMOD2, MAL, EPC2, ADAR, PLEKHG1, RP11-804H8.5, RPL21P6, NAALADL2, TUBB4BP7, MTCO1P48, ZNF770, PRKCI, TRBV5-5, BTG2, GOLGA5, UBXN2B,
CXXC5, EPC1, EIF4A1P6, NHSL3, RP1-28C20.1, CLIC5, ACTG1P12, NAA15, RPL4P3, GAPDHP51, ITIH5, RP11-3J10.7, RP3-510O8.3, RPL36A-HNRNPH2, HNRNPA3P2, REST, FRMD4B, KLF3, DENND11, RPL7AP38, VCPIP1, IGFBP2, IQGAP1, RYBP, MAGED1,
PARP9, OTUD4, MRPL3, VPS13D, ADNP, RALGAPB, HNRNPR, RNF38, RPSAP28, LACTB2, BICRAL, RP11-655M14.14, ESR1, TC2N, CLDN6, PPP1R14BP3, C1DP2, ATF7IP, RP11-343B5.1, RPSAP11, UBR5, CDC42P6, PAICSP2, SPEN, RPL18AP3,
ZNF148, CFL1P4, TRBV6-5, HIVEP1, NET1, ZBTB33, RP11-662I13.1, SCNN1A, RP11-307I14.2, TRPM7, FEM1AP1, PBRM1, SOS2, RIGI, KIAA1217, SYK, AC024592.12, ARFGEF1, SIX4, CREB1, NFIB, ZMYM4, GAPDHP65, GRHL2, EFCAB14,
RBM12B, RP11-265G8.3, RP11-241J12.3, SPA17P1, ITSN2, BIRC6, KIAA0232, IRF2BP2, TECRP2, GOLGB1, PUM1, DTX3L, CLINT1, SYNE2, ZNF829, KCNK5, ST6GAL1, KIDINS220, EPB41, KCTD12, UBE2H, DPP3P1, AMOT, ZNF644, PPP1R2P5,
ZNF292, CCT4P1, GPBP1L1, UBN2, ZC3H11A, MTND2P24, AHR, RNF103, IFT74, TMTC1, ERBB3, DDX6P1, CDV3P1, EP300, SMARCAD1, AC009263.2, ASB7, PBX1, PHF20L1, PUM2, PSMC1P11, STAG1, FNBP1L, RPS20, RP11-482L11.1,
MYO5C, SP3, XIAP, PCMTD1, ATF3, ASH1L, MARCKSL1, RNF19A, KLHL24, AFF4, ZNF571, ACTR3P3, CTD-2350C19.5, ZNF518A, TRBV6-7, AC111200.7, TAB3P1, CTC-260E6.2, OXR1, MSL2, PDYN, SLC38A8, ZMYM2, LATS1, DDX60,
NPM1P49, PPM1A, VTI1BP3, ZNF107, ZKSCAN8, EEF1A1P17, RAI2, TSPAN3, EXOC4, UTRN, CKS1BP3, TTYH1, SHC1P1, LPP, RP11-672L10.5, XPR1, STRBP, FBXO21, MTATP6P16, RP11-277I20.2, PHC3, MUC16, SUSD4, HIPK3, ATP2B4
